# Regulation of Vascular Associated Smooth Muscle Cell Migration (GO:1904752)

Organism: Homo sapiens
Source: Enrichr library GO Biological Process 2026
Set type: genes annotated to a Gene Ontology biological process
Resource: http://www.geneontology.org/

Genes (14):
- ADAMTS1 (ADAM metallopeptidase with thrombospondin type 1 motif 1)
- ADIPOQ (adiponectin, C1Q and collagen domain containing)
- BMP4 (bone morphogenetic protein 4)
- DOCK4 (dedicator of cytokinesis 4)
- DOCK5 (dedicator of cytokinesis 5)
- DOCK7 (dedicator of cytokinesis 7)
- FGF9 (fibroblast growth factor 9)
- IGFBP5 (insulin like growth factor binding protein 5)
- MEF2C (myocyte enhancer factor 2C)
- NR4A3 (nuclear receptor subfamily 4 group A member 3)
- PDGFB (platelet derived growth factor subunit B)
- PRKG1 (protein kinase cGMP-dependent 1)
- TPM1 (tropomyosin 1)
- XBP1 (X-box binding protein 1)
